V5R.paap
Caenorhabditis elegans, WormBase anatomy annotations

post-embryonic cell of pedigree V5R.paap

Identifier: WBbt:0007466
Parent terms: is a post-embryonic cell

Genes expressed here (1):
- ztf-6 (Zinc finger protein ztf-6): WBPaper00053268
